Organism: Mus musculus
Source: MSigDB 2026.2.Mm, Mammalian Phenotype Ontology

Members (22):
Ank2, Arf4, Arhgef9, Atad1, Bckdk, Cacng2, Cacng4, Cacng8, Cadps, Cd44, Chmp4c, Dnm1, Eif4ebp2, Fmr1, Hgsnat, Iqsec3, Klhl17, Lgi1, Lhx5as1, Mvp, Slc17a6, Syngap1

Gene set: MP_ABNORMAL_MINIATURE_EXCITATORY_POSTSYNAPTIC_CURRENT_AMPLITUDE
anomaly in the size (height or maximum displacement) or shape of the miniature excitatory postsynaptic current wave
Exact source: MP:0014371
